regulation of postsynaptic dense core vesicle exocytosis
Mus musculus, Gene Ontology annotations

Any process that modulates the frequency, rate or extent of postsynaptic dense core vesicle exocytosis.

Identifier: GO:0150044
Parent terms: is a regulation of dense core granule exocytosis
Regulates: regulates postsynaptic dense core vesicle exocytosis
Aspect: biological process
Evidence codes: EXP inferred from experiment; IDA direct assay; IMP mutant phenotype

Genes annotated directly (1):
- Syt4 (synaptotagmin IV): involved in, EXP (occurs in glutamatergic synapse; occurs in hippocampal formation) PMID:19448629; IDA (occurs in glutamatergic synapse; occurs in hippocampal formation) PMID:19448629; IMP (occurs in glutamatergic synapse; occurs in hippocampal formation) PMID:19448629
